Organism: Homo sapiens
Source: DGIdb

Targets (9):
- MLST8 (MTOR associated protein MLST8): inhibitor; MyCancerGenome
- PIK3CA (phosphatidylinositol-4,5-bisphosphate 3-kinase catalytic subunit alpha): JAX-CKB
- RPTOR (regulatory associated protein of MTOR complex 1): inhibitor; MyCancerGenome, TALC
- PTEN (phosphatase and tensin homolog): JAX-CKB
- MAPKAP1 (MAPK associated protein 1): inhibitor; MyCancerGenome
- MTOR (mechanistic target of rapamycin kinase): inhibitor; ChEMBL, MyCancerGenome, TTD, TdgClinicalTrial
- AKT1S1 (AKT1 substrate 1): inhibitor; MyCancerGenome
- DEPTOR (DEP domain containing MTOR interacting protein): inhibitor; MyCancerGenome
- RICTOR (RPTOR independent companion of MTOR complex 2): inhibitor; MyCancerGenome, TALC

Compound: OSI-027
